Organism: Homo sapiens
Source: miEAA, TransmiR Transcription factors precursor

microRNAs (9):
hsa-mir-6766, hsa-mir-663a, hsa-mir-4530, hsa-mir-4521, hsa-mir-760, hsa-mir-3648-2, hsa-mir-4485, hsa-mir-10396a, hsa-mir-4638

microRNA set: BRF1
